Organism: Homo sapiens
Source: Harmonizome
Statements describing functions of genes distilled from biomedical publications

bean: ACACA, CDKN1A, GLA, PRKAA1, TP53
sw1990: BCL2L1, CXCL12, MIR491, TP53
mir5155p: MIR515-1, MIR515-2
mottled: CHM, KRT5
ps20: ICAM1, WFDC1
mirna181a: MIR181A1, MIR181A2, SPP1, TP53
p0032: CYP19A1, ERCC2, ESR2, TSC1
venosus: NPPA, NPPB
pheo: HSP90AA1, SOD1, VHL
mir4943p: CXCR4, MIR494
rrp6: EXOSC10, SETX, XRN2
rico: BRCA1, BRCA2
metaboliser: CYP2D6, NAT2
tis7: CTNNB1, IFRD1, IFRD2, SPP1, TCF7L2
glycinamide: DHFR, GART
march5: DNM1L, MARCHF5, MFN1, TANK
  membrane-associated ring finger (C3HC4) 5. MARCH5 is a ubiquitin ligase of the mitochondrial outer membrane that plays a role in the control of mitochondrial morphology by regulating mitofusin-2 (MFN2; MIM 608507) and DRP1 (DNM1L; MIM 603850) (Nakamura et al., 2006 [PubMed 16936636]).[supplied by OMIM, Mar 2008] (NCBI Entrez Gene Database, 54708)
prilocaine: CYP2E1, CYP3A4
  An amide-type local anaesthetic in which N-propyl-DL-alanine and 2-methylaniline have combined to form the amide bond. (Chemical Entities of Biological Interest Ontology, CHEBI_8404)
seq: EHMT1, GJB1
preaxial: CHSY1, FGFR2, GLI3, LMBR1, SHH
thah: ADRA1A, ADRA1B, ADRA1D
powder: BCHE, BMP2, CD9, CRP, GCG, TGFB1
pob1: ASAP1, HSF1, RALBP1, REPS2
ferrochelatase: FECH, FXN
varicella: ABCE1, CREBBP, IRF3
mir26a1: ALK, MIR26A1, NPM1
adaptability: AKR1B1, KLK3, NFKB1, P2RX7, PNMT
arthralgia: BRAF, CYP19A1, HFE
  Joint pain. (Human Phenotype Ontology, HP_0002829)
carboxylesterase: CES1, CES2, CES3, NOTUM, RHOA
mir27: MFF, MIR27A, MIR27B, PHB1, SP1
mir47823p: CHRNA7, MAPK8, MAPK9, MIR4782, PXDN, USP14

Collection: GeneRIF Biological Term Annotations
